Trps1 (transcriptional repressor GATA binding 1)
Mus musculus, RegNetwork

Targets (6):
Rnf4, Dynll1, Tlx3, Ncoa3, Zfp236, Ewsr1
